gga-miR-1551-5p
Gallus gallus, miRDB v6.0

Method: targets predicted by MirTarget, scored from 50 to 100; a score above 80 is most likely real

Predicted targets, score 80 to 90 (121):
ACVR2A, ADAMTS1, ADAMTS3, ANAPC4, ANKRD26, AP1M1, AUH, AVL9, B4GALT1, BCL2, BICD1, BTAF1, BTRC, CACUL1, CAPN7, CAPZA2, CBLN1, CBX7, CDK8, CHD2, CLDN20, CNOT6L, COBLL1, CREBRF, CTNNAL1,
CUL2, CUX1, CYYR1, DGKQ, DHX8, DNAJC16, DOCK11, DOCK7, DPP9, ELL2, EMC2, EPCAM, ETNPPL, EXOC3L4, FAM135A, FAM81A, FBXL4, FCHSD2, FOXK1, FRY, GATB, GORASP1, GRIN2A, HNMT, IHH,
IL2RB, IPPK, IRS4, KBTBD11, KCNJ2, KCTD7, KIF2A, KPNA3, KPNA5, LOC101748913, MAP1A, MPI, MTOR, MVB12B, MYO1E, NAA15, NFE2L1, NMRK1, NOL4L, PACRG, PARM1, PIAS2, PIK3R1, PLCE1, PPM1H,
PPP2R5C, PRDM4, PTGFR, PTH, QKI, RAB14, RAB32, RASGEF1B, REPS2, RESF1, RIC8B, RNF34, ROBO2, RRAGD, SDF4, SEC24A, SEMA6D, SGK1, SHROOM2, SIK1, SKI, SLC12A2, SLC25A37, SLC35B1, SLC6A11,
SLC7A2, SLIT2, SMURF1, SMURF2, SOCS5, SRPRA, ST18, STAM, STK39, TGFBRAP1, TMC7, TMEM120B, TRAF6, UEVLD, UHRF1BP1, ZCCHC6, ZER1, ZFHX4, ZFR2, ZNF367, ZPBP1

Predicted targets, score 90 to 100 (68):
CDK17, KCTD4, CCND3, CHRNA5, ADARB2, SLITRK6, UBE4B, TENM2, UBR3, MOB4, SALL3, SMAD7B, SOCS6, HECTD1, HDAC1, LURAP1L, TMCC1, SYNGAP1, BMPR1A, FBXW7, ZFYVE28A, FAM198B, DCLK1, KIF21A, NXPE3,
SESN1, ARHGAP20, IGDCC3, CCNE1, GPR63, SALL1, RECK, DNAJC19, CPEB3, ENTREP1, MFN2, DENND6A, N4BP1, FGF7, KANK1, OPRL1, RAF1, ALS2L, SVEP1, TTPA, RNF10, AK4, TLK1, PTPRR, ZNF292,
GAREM1, IPO7, AMPH, SMAD7, ACBD5, LRRTM1, SRD5A1, PASD1, NBEAL1, WIPI2, WSB1, TRIM23, NUFIP2, PAPPA, PAK3, ATXN2, CLOCK, MEOX2

Transcript models since retired from RefSeq, score 80 or more (101):
- XM_001231776
- XM_003642123
- XM_004934760
- XM_004934761
- XM_004937283
- XM_004937284
- XM_004937533
- XM_004942673
- XM_004942746
- XM_004944723
- XM_004947452
- XM_004949169
- XM_004949170
- XM_015275797
- XM_015275798
- XM_015275800
- XM_015276516
- XM_015276517
- XM_015276519
- XM_015276619
- XM_015277284
- XM_015278395
- XM_015278404
- XM_015278444
- XM_015278496
- XM_015278922
- XM_015280065
- XM_015280066
- XM_015280512
- XM_015281029
- XM_015281040
- XM_015281043
- XM_015281048
- XM_015281364
- XM_015282608
- XM_015283749
- XM_015284586
- XM_015284730
- XM_015284802
- XM_015286017
- XM_015286577
- XM_015287545
- XM_015287622
- XM_015287623
- XM_015287624
- XM_015288597
- XM_015288839
- XM_015290433
- XM_015290822
- XM_015291127
- XM_015291128
- XM_015291129
- XM_015291130
- XM_015291131
- XM_015291132
- XM_015291134
- XM_015291135
- XM_015291136
- XM_015291139
- XM_015291140
- XM_015291143
- XM_015291145
- XM_015291146
- XM_015291937
- XM_015291940
- XM_015291941
- XM_015291942
- XM_015291943
- XM_015291944
- XM_015291945
- XM_015291947
- XM_015292118
- XM_015292386
- XM_015293014
- XM_015293158
- XM_015294352
- XM_015297239
- XM_015298528
- XM_015298532
- XM_015298535
- XM_015298548
- XM_015298556
- XM_015298560
- XM_015298564
- XM_015298573
- XM_015298594
- XM_015298603
- XM_015298609
- XM_015298613
- XM_015298618
- XM_015298628
- XM_015300049
- XM_015300050
- XM_015300400
- XM_415178
- XM_415651
- XM_415936
- XM_416008
- XM_420892
- XM_421964
- XM_425221
